mmu-miR-770-3p
Mus musculus, RegNetwork

Targets (166):
Acp2, Adamts10, Adgrb1, Alpk3, Ankrd23, Ap1s2, Ap2m1, Armh3, Ascc2, Atg2a, Atp6v1b2, Bckdk, Bmp1, Brwd1, Btf3l4, Ca4, Camkk1, Cand2, Capns1, Ccdc163, Ccdc9b, Ccl1, Ccser2, Cds2, Cercam,
Chrna7, Ciao2b, Clip3, Clstn1, Ddx49, Dennd5a, Dgkg, Dpysl5, Dynlt4, Efna1, Eif2b3, Eif4a2, Elovl1, Emx1, Epha8, Ephb1, Epx, Ercc1, Fam120c, Fchsd1, Fmnl3, Foxn1, Gapvd1, Gm807, Gml2,
Gnb2, Gngt2, Gnl1, Golga7b, Gpr3, Gprc5c, Grin1, Grip2, Gripap1, Hipk1, Hmx3, Hpn, Ier3, Ikzf4, Itga3, Ivl, Jade2, Jcad, Jmjd8, Kalrn, Kcnc4, Kdm6b, Klc4, Kpna6, Kremen1,
Krt33b, Krt5, Krt71, Ky, Limd2, Lingo1, Lingo2, Lrp8, Lypla2, Mapk7, Mgp, Mllt6, Mmel1, Mmp14, Mpped1, Mpst, Mrtfa, Ncdn, Ncoa1, Nrbp1, Onecut2, Otud5, Pdk4, Pgbd5, Phactr3,
Phf1, Phtf1, Pi4kb, Pip4p1, Pld3, Ppcs, Ppp1ca, Ppp1r10, Ppp5c, Prl3c1, Prune2, Prx, Ptprt, Rab3b, Ranbp10, Rfxank, Rps6kc1, Rrad, Rtn2, Samd9l, Sart3, Scn1b, Scx, Sh3gl3, Slc10a6,
Slc12a4, Slc1a2, Slc23a3, Slc2a8, Smndc1, Sp100, Spata3, Spns1, Spon2, Spred3, Srgap3, Stac2, Stac3, Stom, Stx5a, Tanc2, Tbx21, Tcf7l2, Terf2, Tgfa, Tirap, Tmco5a, Tmem132a, Tmem132e, Tmem150a,
Tmem219, Tmem88, Tmub1, Tnfrsf12a, Tnfrsf18, Tnni3k, Tnrc6a, Ubtf, Vcp, Vps37d, Wdtc1, Wnk2, Wnk4, Zbtb20, Zfp385a, Zfp704
